Organism: Homo sapiens
Source: Gene Ontology annotations
Aspect: biological process
Evidence codes: IDA direct assay; IEA electronic annotation; TAS traceable author statement

Genes annotated directly (3):
- WNT3A (Wnt family member 3A): involved in, TAS PMID:24431302; IEA
- WNT2 (Wnt family member 2): involved in, IDA PMID:20018874; IEA
- WNT1 (Wnt family member 1): involved in, IEA

GO term: cell proliferation in midbrain
The multiplication or reproduction of cells, resulting in the expansion of a cell population in the midbrain.
Identifier: GO:0033278
Synonyms: cell proliferation in mesencephalon
Parent terms: is a neural precursor cell proliferation; part of midbrain development
